CBX7 (chromobox 7)
Homo sapiens, ChIP-Atlas target genes

Method: ChIP-seq peaks within 5 kb of the transcription start site, averaged over public experiments; at most 1,000 genes are listed

Genes ranked by mean peak score (1000):
SIX2, POU4F1, HOXC8, EN1, FOXF2, HOXC9, NKX2-1, CDK5R2, FOXD2, TWIST2, FOXL2NB, FOXL2, IHH, DACH1, SIX3, OTX1, HOXA3, EVX2, PITX1, HOXA11, POU3F2, KCTD12, HOXA7, HOXD10, HAND2,
DLX1, PAX6, NKX2-4, INAFM2, FOXC1, HOXC6, SIX1, ONECUT1, EMX2, LHX2, PAX9, HOXB3, SLC35D3, SP9, C11orf96, SOX14, HOXB5, HOXD11, PAX2, HOXC5, PRDM12, FOXA2, ZEB2, MAF, FOXE1,
HOXD8, TFAP2D, HR, LHX6, TMEM178A, IRX3, HOXA13, HOXA9, TFAP2A, KCNMA1, RUNX2, FOXC2, DLX6, DNAAF11, SOX9, FOXF1, NFIX, HOXC13, POU3F1, JPH1, EBF3, FGF9, TMEM178B, HOXC11, TLX3,
UGT1A3, UBE2QL1, HOXA10, MAFB, NKX2-3, SATB2, DMRT3, FOXB1, HMGB1, SHISA6, PAH, ASCL1, HOXA2, NEFL, FAM43B, IRX5, CRNDE, FOXQ1, TTC6, FOXA1, HOXC10, WNT1, SOX1, GRID1, SP5,
HOXB7, FOXB2, HOXB8, SHOX2, PRDM8, NTN1, SHC3, NRN1, NR2F2, HMX3, LHFPL3, PRRX1, NR2E1, EGR3, POU4F3, FOXG1, MAFA, PRDM13, BHLHE22, GSC, NPAS3, RSRC1, VAX1, ZIC2, HOXD9,
SOX21, NEUROD2, LMX1B, HOXA6, MAML3, NKX1-1, HOXA5, GRHL2, MECOM, HELT, KCNK12, ZIC4, ZIC1, UNCX, NKX2-2, HIC1, ONECUT3, DRGX, PAX7, SKOR1, HOXB9, JPH4, NR4A2, FOXL1, ADRB1,
MEIS1, GPR27, EIF4E3, HOXB4, BCL11A, PAX3, HMX1, ZFHX4, ECEL1, WNT5A, NRG3, ALX4, GHSR, HNF1B, FLI1, KCTD1, FEZF1, PLXND1, TBX2, CDKN2C, CEBPA, MTA3, KCNG3, HOXC4, PRKG1,
TWIST1, OSR2, AGAP2, ZNF536, HOXC12, KCNJ9, LBX1, OTP, CXXC4, FOXE3, FZD1, CBX4, NTNG2, PHOX2B, PPP2R2C, LHX8, NR2F1, C3orf80, VWC2, ZNF503, FST, NPTX1, C1QL3, SCRT1, CBLN1,
HOXD3, INSM1, FEV, FOXD3, DLX2, PLXNC1, NKX2-5, GRM7, ALX3, SIAH2, OLIG2, FEZF2, NEUROG1, CYP26B1, HOXA4, JPH3, EVX1, TFAP2B, FZD2, PCDH8, GSX2, FAM78B, POU3F3, TLX1, ARL4C,
LMO1, SHISA9, PARP8, SMARCA2, SIM2, COL12A1, NOL4, SFRP2, TLX2, NOL4L, ANKRD63, NR5A1, IGFBP5, KCNC1, CDC50B, IRX1, EGR4, KLHL14, CA10, DLX3, ASIC4, CNNM1, IRX2, IRX2-DT, MDGA2,
ADAMTS2, TBR1, HOXB6, PTH1R, RUNX3, SP8, RNF150, ZIC5, NHLH2, HS6ST2, FOXD1, DMRT2, PPM1L, NOG, RASGRF1, FGF5, C1QL1, DLX5, SMARCD3, NALF1, CACNA1G, PITX2, KLHL29, PABPC1L2A, PKDCC,
LHX5, RTN4RL1, RGS7BP, WNT3, CELF4, HHIPL1, CCDC85C, PRPH, NTRK3, TBX15, GSX1, NEFM, DIO3, TAL1, MAGI2, ISL2, CDK6, HMX2, TBX4, LMX1A, HOXB2, PRDM16, WNT10A, HS6ST3, FOXO6,
SAMD4A, BMP7, LEF1, WT1, NKX6-1, DBX1, WNT10B, PABPC1L2B, CYP26A1, DDN, HLX, NRG2, CACNG4, DPH1, KCNQ4, PCDH7, ISL1, IRX4, PANK4, HES5, ONECUT2, NRXN1, PCDH19, HSPA1L, HSPA1A,
GATA2, CBX8, KCNQ5, ELOVL3, DNAJC22, C1QL2, ADRA2A, SFRP5, GDNF, BARX1, CAVIN1, DMBX1, PCDH17, ATOH1, HSPA2, SOST, ZFHX3, DLL4, PTCHD1, LHX1, ABTB3, ZNF703, WNT6, PAQR9, HIVEP2,
BMP4, GDF6, BMI1, KCNA3, NME8, FGF12, ASIC2, LYL1, LRRTM1, CTNNA2, OXTR, TBXT, PLXNA4, SLCO3A1, CABP7, NR4A3, FGF16, TRIL, PPM1H, ZMIZ1, GPR88, SHMT2, TMEM210, LRRC26, PDGFB,
SCRG1, IGF2, LRP2, ZDHHC14, SIX6, NEUROG2, RFX4, MSX1, PTCHD4, EBF1, FAXC, ADGRB1, KCND3, UBE2Q2, HCN4, FOXI3, JAG2, SKOR2, PPP1R9B, FJX1, SSTR1, NKX1-2, TRIM62, HSPA1B, PKP1,
H2BC26, H2AC25, ZBTB10, BDNF, SLC32A1, SFMBT2, KAZN, NRG1, LHX4, HS3ST3A1, RAX, GALNT16, PAX1, CDX2, OVOL1, PTCH1, AATF, LRRC38, MLLT3, MAP3K21, PCDH10, HTR6, KCNMB4, TSHZ3, DMRTA2,
GP1BB, IRF2, EGR2, PDGFRA, CDH11, GAREM2, BARHL2, RHBDD1, IRS1, FLNC, MCIDAS, OLIG3, CDH22, BCL11B, ABTB2, MEIS2, ZNF648, SOX17, BHLHE23, RUNX1, SIX5, NFIA, NXNL1, TMEM271, BMP6,
PAPPA, NRXN2, ADRA2C, GATA6, SALL3, GSG1L, ATOH8, ARID1B, PCDHA2, WNT7B, CDKN1C, IRS4, NRP2, INA, FRZB, TP53I13, ABHD15, PRKCE, INHBB, MAMLD1, BUB3, HMGA2, GBX2, DUSP4, ADRA1D,
HOXB13, DGKI, EPHB1, EYA4, PCDHA5, ALX1, HOXD12, FGF8, GPR25, ADGRB2, KCNA1, TAFA5, FLT1, ZBTB42, GATA3, TBX1, TBX3, ZNF362, PROX1, PTF1A, HOXD13, GABBR2, UNC45B, CHST2, CRIM1,
HTR7, SOX10, CNTFR, CRMP1, CAMK2N2, LRRC10B, KCNG2, SOX3, LMO2, VSX2, CAMK2B, OLIG1, HS3ST3B1, GAPDH, FOSL2, STK39, EFNA5, LHX3, GBX1, HTR1B, PDX1, TMEFF2, AMER2, PRAC2, NKX3-2,
ESRRB, OVOL2, SHH, GFI1, ARX, MEF2C, SOWAHA, KCNC2, SALL1, NALF2, PBX3, NGB, ASPNAT, PXDC1, TPM1, KCNF1, BSX, BHLHE41, TMEM158, POU4F2, IFFO2, MAB21L2, RGMA, LHX9, PRAC1,
HAND1, FBLL1, CPEB2, MEX3B, MDGA1, TNRC18, NEFH, ERBB4, IER5, NFATC1, UNC5A, PLEKHH3, DHH, GRIK3, LRFN5, BAHD1, DES, PAXBP1, GATA4, SNTB1, SMIM32, FAM180B, C1QTNF4, NPTXR, RALYL,
KAZALD1, TRADD, HSF4, FBXL8, HPSE2, TBX18, HS3ST2, MSX2, PHOX2A, CSMD2, C1orf94, HOXB1, PLCL2, KCNQ3, UST, PDZRN3, BEGAIN, ATXN1, PCDHA1, RASSF10, PCDH1, NTNG1, SCARF2, GRM8, GPC6,
TOX2, SHISA8, GALR1, PDE10A, ZHX2, DOC2B, TRIM9, MED12L, USH1G, OTOP2, ZNF521, RPRML, EBF2, SOBP, HOXD4, ZFPM1, IGF2BP2, ELAVL2, HTRA1, PRDM6, GRWD1, TCF21, SYT6, RAB20, PAX5,
TNIK, TRIB2, C3orf70, FLRT1, MAN1A1, TRHDE, CDH2, CSMD1, GNAL, HDAC7, HTR1A, NEUROG3, NAV1, KCTD8, NKX2-8, GRM6, C1QL4, KCNN2, KCNK2, PTGR3, TSHZ1, ZBTB16, DLGAP2, ADCY5, ERFL,
ZNF423, AVP, PKNOX2, FLRT2, PPARGC1A, DSCAML1, CACNA1E, GRB10, EMX1, NPR2, SDK2, ZBTB7B, ST8SIA3, CHSY3, PRCD, CYGB, ST8SIA2, DMRT1, MN1, CLDN3, SLC25A48, CXCL14, TGFB2, LMO4, VGLL4,
BTBD17, GALNT17, EMILIN2, DDAH1, L3MBTL3, BMP2, STOX2, WNT7A, DUSP7, ASPDH, PHPT1, AJM1, EFCC1, CFAP92, HRK, KL, FOXD4L1, SIM1, DNAJA4, MSI1, CREB5, FAM110D, THPO, CHRD, PCDHAC2,
TMEM256, NLGN2, ESRP1, KCNS1, KCNQ2, LY6H, JAG1, C2orf72, TOX, RREB1, HES7, ALOXE3, HOXA1, TBX5, SLITRK5, PRKCH, CADPS, SOX18, FFAR4, SLC24A3, NBEA, MAB21L1, HLA-G, CDH13, SEZ6,
ADAMTSL3, DCHS2, FAM131B, GAS1, MKLN1, ADRA1B, MAPT, HEY1, FMNL1, CACNA2D3, DGKH, CDH8, IQSEC2, TBC1D4, HDGFL3, NTM, KCNK1, ZNF516, TMEM200C, TLL1, CAMK2N1, WHRN, SOWAHB, FAM120B, DLL1,
FBXO22, SFRP1, ADCY6, FSTL4, SLC30A3, INHBA, RGPD2, RGPD1, COL2A1, FZD9, IGDCC3, KIF26B, TPST2, PDLIM2, COL27A1, ADCY8, ITPKA, NRARP, PTGER4, BARX2, NXPH1, GRIN2A, GREM1, COL4A2, COL4A1,
JDP2, SLC60A1, VSTM2B, C11orf87, SCUBE3, PROB1, MZB1, PPP2R2B, GRIN3A, MTRNR2L10, NTN4, SUPT20HL2, CLCF1, ISLR2, CACNA2D2, BCOR, SLC22A4, NKX2-6, SNAP91, TFAP2C, SLITRK3, OLFM2, DIPK2A, CACNA1C, PITPNM3,
GFRA1, MYOD1, IRF4, MNX1, ZNF319, USB1, LTB4R2, LTB4R, CIDEB, DLK1, MYB, RELN, PRR16, VIM, RNF220, TRIM47, SHISA2, LSM2, CCN1, RIMS1, GABRA1, KCNK9, ID4, WNT3A, ADAMTS5,
NKX6-2, CYP1B1, DUSP5, KBTBD7, POU3F4, TMEM151B, MFSD2A, TENT5A, JUN, CTDSP1, ASAP2, H2BC15, H2AC15, KCNK3, KCNJ8, PRKCA, IGFBP4, SP6, TRABD2B, NAV2, CRABP1, CRLF1, KCNH5, SORCS3, ZNF608,
FIGN, ADAMTS15, HRH3, KCNA6, HLA-C, ASCL2, CCND2, IRX6, PHLPP1, FGF13, ASTN2, DRD4, SLC12A5, ZBTB7C, C14orf93, NPAS2, DPF3, GAD1, CENPVL3, COL6A1, DCC, CYP26C1, MACROH2A2, EN2, LINGO1,
NPAS1, MYPOP, SEPTIN5, ALDH1A2, FOXD4L4, LRRC7, WNT2, LRATD2, ADRA2B, UNC79, ANKRD33B, COMMD3-BMI1, COMMD3, BRINP1, MTRNR2L8, RIMS4, NTF3, KLF14, TACSTD2, GLIS1, UNC5B, FOXD4L5, WNT11, PTGER3, FZD8,
NTRK2, SFTPC, WNT4, WNK4, UCN, RASL10A, VASH2, KCNB1, PTPRJ, MTRNR2L9, CACHD1, MTRNR2L2, MSH3, HAPLN2, DHFR, VGLL2, CACNA1H, CRTC3, TMEM200B, OSR1, NAB2, RHBDL3, SOX7, RTN4RL2, FOXP1,
OBSCN, SEMA6A, GIT1, ANKRD13B, ADCY1, LRRC4B, KCNK13, KCNJ3, TMTC1, FAM234B, ENTREP2, RGS10, SPSB4, NRP1, CASZ1, SEMA5B, GNAO1, BHLHA9, PDE3A, PCDHA4, TMEM121B, MAMDC2, FZD7, FZD10, MAL,
GDF7, SH3RF3, MTRNR2L1, BARHL1, TMEM59L, EOMES, EMILIN3, CRYBB2, CCDC177, PCDHA3, EFHD2, TEAD3, KCNJ4, RNF128, RAI1, FAT4, TCF24, OXT, WNT9A, PDE8A, BEAN1, LIN7A, SYPL2, IGFBP7, DOK6,
TXNDC16, GPR137C, NSG1, SEL1L3, PENK, PCDH9, RXFP3, CLSTN2, IGF2BP3, CCDC184, NXPH4, STC2, WDR74, CAPN2, WNK2, SOCS1, TRIM67, GFRA2, TBC1D30, LRRC75B, ADGRA2, FOXD4, EBLN2, BAHCC1, GAD2
